Gene set: PMC6252330 F1
Species: Homo sapiens
Database: Enrichr library PFOCR Pathways 2023
Study: PMC6252330
Set type: genes read from a pathway figure of a published paper
Resource: https://pfocr.wikipathways.org/

Genes (9):
- CDK1 (cyclin dependent kinase 1)
- CDK2 (cyclin dependent kinase 2)
- CDK3 (cyclin dependent kinase 3)
- CDK4 (cyclin dependent kinase 4)
- CDK6 (cyclin dependent kinase 6)
- HES1 (hes family bHLH transcription factor 1)
- PTEN (phosphatase and tensin homolog)
- TSC1 (TSC complex subunit 1)
- TSC2 (TSC complex subunit 2)
